Organism: Homo sapiens
Source: Enrichr library OMIM Expanded
Set type: genes associated with a disease
Resource: http://www.omim.org/downloads

Genes (83):
- ADCY1 (adenylate cyclase 1)
- ADCY2 (adenylate cyclase 2)
- ADCY5 (adenylate cyclase 5)
- ADORA2A (adenosine A2a receptor)
- ADRB2 (adrenoceptor beta 2)
- AHR (aryl hydrocarbon receptor)
- AIP (AHR interacting HSP90 co-chaperone)
- AKAP13 (A-kinase anchoring protein 13)
- APC (APC regulator of Wnt signaling pathway)
- ARHGEF4 (Rho guanine nucleotide exchange factor 4)
- ARNT (aryl hydrocarbon receptor nuclear translocator)
- AXIN2 (axin 2)
- BUB1 (BUB1 mitotic checkpoint serine/threonine kinase)
- CASR (calcium sensing receptor)
- CAV1 (caveolin 1)
- CAV3 (caveolin 3)
- CCND1 (cyclin D1)
- CDK1 (cyclin dependent kinase 1)
- CDX2 (caudal type homeobox 2)
- CEBPA (CCAAT enhancer binding protein alpha)
- CGA (glycoprotein hormones, alpha polypeptide)
- CLCNKA (chloride voltage-gated channel Ka)
- CLCNKB (chloride voltage-gated channel Kb)
- CREB1 (cAMP responsive element binding protein 1)
- CREBBP (CREB binding lysine acetyltransferase)
- CRHR1 (corticotropin releasing hormone receptor 1)
- CSNK2A1 (casein kinase 2 alpha 1)
- CSNK2A2 (casein kinase 2 alpha 2)
- CTBP1 (C-terminal binding protein 1)
- CTNNB1 (catenin beta 1)
- CXCR2 (C-X-C motif chemokine receptor 2)
- DRD1 (dopamine receptor D1)
- DRD2 (dopamine receptor D2)
- EGFR (epidermal growth factor receptor)
- EP300 (EP300 lysine acetyltransferase)
- FOS (Fos proto-oncogene, AP-1 transcription factor subunit)
- FUS (FUS DNA/RNA binding protein)
- GIPC1 (GIPC PDZ domain containing family member 1)
- GNAI2 (G protein subunit alpha i2)
- GNAQ (G protein subunit alpha q)
- GNAS (GNAS complex locus)
- GTF2B (general transcription factor IIB)
- HDAC2 (histone deacetylase 2)
- HMGA2 (high mobility group AT-hook 2)
- HNF1A (HNF1 homeobox A)
- HNF1B (HNF1 homeobox B)
- HNF4A (hepatocyte nuclear factor 4 alpha)
- HSP90AA1 (heat shock protein 90 alpha family class A member 1)
- IGF1R (insulin like growth factor 1 receptor)
- IQGAP1 (IQ motif containing GTPase activating protein 1)
- JAK1 (Janus kinase 1)
- JAK2 (Janus kinase 2)
- KCNJ1 (potassium inwardly rectifying channel subfamily J member 1)
- KPNA2 (karyopherin subunit alpha 2)
- LHB (luteinizing hormone subunit beta)
- LHCGR (luteinizing hormone/choriogonadotropin receptor)
- MEN1 (menin 1)
- NCOR2 (nuclear receptor corepressor 2)
- NFKB1 (nuclear factor kappa B subunit 1)
- NHERF1 (NHERF family PDZ scaffold protein 1)
- NR2F1 (nuclear receptor subfamily 2 group F member 1)
- OPRD1 (opioid receptor delta 1)
- PIK3R1 (phosphoinositide-3-kinase regulatory subunit 1)
- PLAG1 (PLAG1 zinc finger)
- POU2F1 (POU class 2 homeobox 1)
- PPARA (peroxisome proliferator activated receptor alpha)
- PPP2CA (protein phosphatase 2 catalytic subunit alpha)
- PRKACA (protein kinase cAMP-activated catalytic subunit alpha)
- PTGIR (prostaglandin I2 receptor)
- PTK2 (protein tyrosine kinase 2)
- PTPN13 (protein tyrosine phosphatase non-receptor type 13)
- PTPRK (protein tyrosine phosphatase receptor type K)
- PTPRU (protein tyrosine phosphatase receptor type U)
- RELA (RELA proto-oncogene, NF-kB subunit)
- RGS18 (regulator of G protein signaling 18)
- SLC12A1 (solute carrier family 12 member 1)
- SMAD1 (SMAD family member 1)
- STAT3 (signal transducer and activator of transcription 3)
- TFAP2A (transcription factor AP-2 alpha)
- THRA (thyroid hormone receptor alpha)
- TSHB (thyroid stimulating hormone subunit beta)
- TSHR (thyroid stimulating hormone receptor)
- VIPR1 (vasoactive intestinal peptide receptor 1)

Gene list: bartter syndrome
